Set: PCDHAC1
Species: Homo sapiens
Database: Harmonizome dataset Pathway Commons Protein-Protein Interactions
Description: protocadherin alpha subfamily C, 1. This gene is a member of the protocadherin alpha gene cluster, one of three related gene clusters tandemly linked on chromosome five that demonstrate an unusual genomic organization similar to that of B-cell and T-cell receptor gene clusters. The alpha gene cluster is composed of 15 cadherin superfamily genes related to the mouse CNR genes and consists of 13 highly similar and 2 more distantly related coding sequences. The tandem array of 15 N-terminal exons, or variable exons, are followed by downstream C-terminal exons, or constant exons, which are shared by all genes in the cluster. The large, uninterrupted N-terminal exons each encode six cadherin ectodomains while the C-terminal exons encode the cytoplasmic domain. These neural cadherin-like cell adhesion proteins are integral plasma membrane proteins that most likely play a critical role in the establishment and function of specific cell-cell connections in the brain. Alternative splicing has been observed and additional variants have been suggested but their full-length nature has yet to be determined. [provided by RefSeq, Jul 2008] (NCBI Entrez Gene Database, 56135)
Link: http://www.ncbi.nlm.nih.gov/gene/56135
Set type: interacting protein
Association: protein-protein associations from low-throughput or high-throughput protein-protein interaction data
Measurement: association by data aggregation

Genes (13):
CSNK2A1, CSNK2A2, CSNK2B, CTNND1, CTNND2, EGFR, ERBB2, ERBB3, ERBB4, FER, FYN, PTPN1, SRC
